Atoh1 (atonal bHLH transcription factor 1) (part 3 of 3)
Mus musculus, TFLink, small- and large-scale evidence

Targets, continued:
Prob1, Prodh, Prok2, Prom2, Pros1, Proser1, Proser2, Prox1, Prox2, Prpf31, Prpf4, Prpf40b, Prpf4b, Prpf6, Prps2, Prpsap1, Prpsap2, Prr14, Prr15, Prr15l, Prr16, Prr30, Prr35, Prr5, Prr7,
Prrc1, Prrc2b, Prrc2c, Prrg1, Prrg2, Prrg3, Prrg4, Prrt1, Prrt3, Prrt4, Prrx1, Prrx2, Prss2, Prss23, Prss33, Prss36, Prss39, Prss44, Prss54, Prss55, Prtg, Prune1, Prxl2a, Prxl2b, Psat1,
Psd, Psd2, Psd3, Psd4, Psen1, Psen2, Psg16, Psip1, Psma1, Psma4, Psma6, Psmb1, Psmb4, Psmb6, Psmc2, Psmc3, Psmc4, Psmd1, Psmd11, Psmd12, Psmd13, Psmd14, Psmd3, Psmd9, Psme1,
Psme2, Psme3, Psme3ip1, Psmg1, Psmg2, Psmg4, Psph, Pstpip1, Pstpip2, Ptbp1, Ptcd2, Ptcd3, Ptch1, Ptchd1, Ptchd4, Ptdss2, Pter, Ptges, Ptges3, Ptgfr, Ptgfrn, Ptgr2, Ptgr3, Pth1r, Pthlh,
Ptk2, Ptk2b, Ptk6, Ptma, Ptms, Ptn, Ptov1, Ptp4a2, Ptp4a3, Ptpa, Ptpdc1, Ptpn1, Ptpn11, Ptpn12, Ptpn13, Ptpn14, Ptpn18, Ptpn2, Ptpn20, Ptpn21, Ptpn23, Ptpn3, Ptpn4, Ptpn6, Ptpn7,
Ptpra, Ptprb, Ptprd, Ptpre, Ptprf, Ptprg, Ptprj, Ptprk, Ptprm, Ptprn, Ptprn2, Ptpro, Ptprr, Ptprs, Ptprt, Ptpru, Ptprz1, Ptrhd1, Pts, Pttg1ip, Puf60, Pum2, Pum3, Pura, Pus1,
Pus10, Pus7l, Pvalb, Pvr, Pwwp2a, Pwwp2b, Pxdc1, Pxdn, Pxmp4, Pxn, Pxylp1, Pycard, Pycr1, Pygl, Pygo1, Pyroxd1, Qars1, Qdpr, Qki, Qpct, Qrfprl, Qrich1, Qsox1, Qsox2, Qtgal,
Qtman, Qtrt2, R3hdm1, R3hdm2, R3hdm4, R3hdml, Rab10, Rab11a, Rab11fip1, Rab11fip2, Rab11fip4, Rab11fip5, Rab12, Rab14, Rab15, Rab17, Rab18, Rab1b, Rab22a, Rab23, Rab24, Rab25, Rab26, Rab28, Rab2a,
Rab30, Rab31, Rab34, Rab35, Rab36, Rab37, Rab39a, Rab3a, Rab3b, Rab3c, Rab3d, Rab3gap1, Rab3gap2, Rab3il1, Rab40c, Rab43, Rab44, Rab4b, Rab5b, Rab6a, Rab6b, Rab7, Rab7b, Rabep1, Rabepk,
Rabgap1, Rabgap1l, Rabgef1, Rabggta, Rabggtb, Rabl2, Rabl6, Rac1, Racgap1, Rad17, Rad23a, Rad23b, Rad50, Rad51b, Rad51c, Rad54l, Rad54l2, Rad9a, Rad9b, Radil, Raet1e, Raf1, Rai1, Rai14, Rai2,
Rala, Ralgapa1, Ralgapa2, Ralgds, Ralgps1, Ralgps2, Raly, Ramac, Ramp1, Ranbp17, Ranbp2, Ranbp3, Ranbp3l, Ranbp9, Rangap1, Rap1b, Rap1gap, Rap1gap2, Rap1gds1, Rap2a, Rapgef1, Rapgef3, Rapgef4, Rapgef5, Rapgef6,
Rapgefl1, Rara, Rarb, Rarg, Rasa1, Rasa3, Rasal2, Rasd1, Rasd2, Rasef, Rasgef1a, Rasgef1b, Rasgef1c, Rasgrf1, Rasgrf2, Rasgrp1, Rasgrp2, Rasgrp3, Rasl10a, Rasl10b, Rasl11b, Rassf1, Rassf3, Rassf4, Rassf5,
Rassf7, Rassf8, Rb1, Rb1cc1, Rbak, Rbbp4, Rbbp5, Rbbp6, Rbbp8, Rbbp8nl, Rbck1, Rbfox1, Rbfox2, Rbfox3, Rbks, Rbl1, Rbm10, Rbm12, Rbm14, Rbm15, Rbm18, Rbm19, Rbm20, Rbm24, Rbm25,
Rbm26, Rbm33, Rbm38, Rbm39, Rbm42, Rbm43, Rbm45, Rbm47, Rbm5, Rbm6, Rbms1, Rbms3, Rbp7, Rbpj, Rbpms, Rbx1, Rc3h2, Rcan1, Rcan2, Rcan3, Rcbtb1, Rcbtb2, Rcc2, Rccd1, Rchy1,
Rcn1, Rcn2, Rcor1, Rcor2, Rcor3, Rd3, Rd3l, Rdh10, Rdh11, Rdh12, Rdh13, Rdh5, Rdh7, Rdh8, Recql, Reep1, Reep2, Reep3, Reep5, Reep6, Reg4, Rela, Relch, Rell1, Rell2,
Reln, Rep15, Repin1, Reps1, Reps2, Rer1, Rere, Rerg, Rergl, Resf1, Rest, Ret, Retn, Retnlb, Retreg1, Retreg2, Retreg3, Retsat, Rev1, Rev3l, Rex1bd, Rexo1, Rfc1, Rfc2, Rfc5,
Rffl, Rfk, Rflna, Rfpl4b, Rft1, Rftn1, Rftn2, Rfx2, Rfx4, Rfx6, Rfx7, Rgcc, Rgl1, Rgl2, Rgma, Rgmb, Rgp1, Rgr, Rgs12, Rgs13, Rgs14, Rgs17, Rgs2, Rgs20, Rgs22,
Rgs3, Rgs4, Rgs6, Rgs7bp, Rgs8, Rgs9, Rgs9bp, Rhbdd1, Rhbdd2, Rhbdd3, Rhbdf2, Rhbdl3, Rhcg, Rhebl1, Rhno1, Rhob, Rhobtb1, Rhobtb3, Rhoc, Rhod, Rhof, Rhog, Rhoj, Rhoq, Rhpn2,
Ric1, Ric3, Ric8a, Ric8b, Rictor, Rif1, Rilpl1, Rimbp2, Rimbp3, Rimkla, Rimklb, Rims1, Rims2, Rims3, Rims4, Rin1, Rin2, Rin3, Ring1, Riok2, Riok3, Ripk1, Ripk2, Ripk4, Ripor2,
Ripor3, Ripply2, Rit1, Rit2, Rita1, Rmc1, Rmdn2, Rmdn3, Rmi2, Rmnd5a, Rmnd5b, Rmp64, Rnase13, Rnase9, Rnaseh2b, Rnasek, Rnasel, Rnd3, Rnf10, Rnf103, Rnf11, Rnf111, Rnf112, Rnf115, Rnf121,
Rnf123, Rnf128, Rnf13, Rnf130, Rnf14, Rnf144a, Rnf144b, Rnf145, Rnf157, Rnf166, Rnf167, Rnf169, Rnf181, Rnf182, Rnf185, Rnf186, Rnf187, Rnf19b, Rnf2, Rnf20, Rnf213, Rnf214, Rnf215, Rnf216, Rnf217,
Rnf220, Rnf222, Rnf225, Rnf227, Rnf25, Rnf38, Rnf39, Rnf41, Rnf44, Rnf8, Rngtt, Rnls, Rnmt, Rnpc3, Ro60, Robo1, Robo2, Robo3, Robo4, Rock1, Rock2, Rom1, Ropn1, Ror1, Ror2,
Rora, Rorb, Rorc, Rp1, Rp1l1, Rp2, RP23-233O1.1, Rpa3, Rpap1, Rpap3, Rpe, Rpf2, Rpgr, Rpgrip1, Rph3a, Rph3al, Rpl10, Rpl10a, Rpl12, Rpl13, Rpl13a, Rpl19, Rpl22, Rpl23, Rpl27,
Rpl29, Rpl34, Rpl35, Rpl36, Rpl36a-ps1, Rpl37a, Rpl39, Rpl4, Rpl41, Rpl5, Rpl7a, Rpl9, Rplp0, Rplp1, Rplp2, Rpn1, Rpp25l, Rpp40, Rprd1b, Rprd2, Rprml, Rps10, Rps14, Rps15, Rps15a,
Rps17, Rps18, Rps19, Rps19bp1, Rps2, Rps21, Rps23, Rps24, Rps25, Rps3, Rps5, Rps6, Rps6ka1, Rps6ka2, Rps6ka3, Rps6ka5, Rps6ka6, Rps6kb2, Rps6kc1, Rps6kl1, Rptor, Rpusd2, Rragc, Rragd, Rras2,
Rrbp1, Rreb1, Rrm2, Rrm2b, Rrp7a, Rrp8, Rrp9, Rrs1, Rsad1, Rsad2, Rsbn1l, Rsf1, Rsph1, Rsph3a, Rsph3b, Rsph9, Rspo1, Rspo2, Rsrc2, Rtf1, Rtkn, Rtkn2, Rtl6, Rtl9, Rtn1,
Rtn2, Rtn3, Rtn4, Rtn4ip1, Rtn4r, Rtn4rl1, Rtn4rl2, Rtp4, Rubcn, Rubcnl, Rufy1, Rufy3, Rufy4, Rundc3a, Runx1t1, Runx2, Rusc1, Ruvbl1, Rwdd1, Rwdd3, Rwdd4a, Rxfp2, Rxra, Rxrg, Rybp,
Ryk, Ryr1, Ryr2, Ryr3, S100a11, S100a14, S100a16, S100a3, S100pbp, S1pr3, Saa3, Saal1, Sack1d, Sack1e, Sack1f, Sack1g, Sack1h, Sacs, Sae1, Safb, Safb2, Samd12, Samd14, Samd15, Samd7,
Samd8, Samsn1, Sap30, Sapcd1, Sapcd2, Saraf, Sars1, Sart3, Sash1, Sat1, Satb1, Satb2, Sav1, Saxo2, Sbf1, Sbf2, Sbk1, Sbno1, Scaf4, Scaf8, Scamp2, Scamp4, Scap, Scara3, Scarb1,
Scarb2, Scarf2, Scd2, Scd4, Scel, Scfd1, Scfd2, Scg2, Scg3, Scg5, Scgn, Schip1, Scmh1, Scml4, Scn10a, Scn11a, Scn2a, Scn3b, Scn5a, Scn8a, Sco1, Scp2, Scp2d1, Scrn1, Scube1,
Scube2, Scube3, Scyl1, Scyl2, Sdc1, Sdc2, Sdc3, Sdcbp, Sdccag8, Sdhaf2, Sdk1, Sdk2, Sdr16c6, Sebox, Sec11c, Sec14l1, Sec14l2, Sec14l5, Sec16b, Sec22c, Sec23b, Sec23ip, Sec24d, Sec31a, Sec31b,
Sec61b, Sec61bl, Sec62, Secisbp2l, Sel1l, Sel1l3, Selenof, Selenoi, Selenom, Selenop, Selp, Sem1, Sema3a, Sema3b, Sema3c, Sema3d, Sema3e, Sema3f, Sema3g, Sema4a, Sema4b, Sema4c, Sema4d, Sema4f, Sema4g,
Sema5a, Sema5b, Sema6a, Sema6c, Sema6d, Sema7a, Senp1, Senp5, Senp6, Senp7, Senp8, Septin1, Septin10, Septin11, Septin2, Septin3, Septin4, Septin5, Septin8, Septin9, Serbp1, Serf1, Sergef, Serhl, Serinc1,
Serinc2, Serinc3, Serinc5, Serp2, Serpina1b, Serpina1c, Serpinb1b, Serpinb6a, Serpinb6b, Serpinb8, Serpinb9, Serpinc1, Serpine3, Serpinf2, Serping1, Serpinh1, Serpini1, Sertad1, Sertad2, Sertad3, Sertad4, Sertm1, Sertm2, Sesn1, Sesn2,
Sesn3, Sestd1, Setbp1, Setd1b, Setd2, Setd3, Setd5, Setd7, Setmar, Setx, Sez6, Sez6l, Sf1, Sf3b1, Sf3b5, Sf3b6, Sfi1, Sfpq, Sfr1, Sfrp1, Sfrp2, Sfrp5, Sfswap, Sft2d1, Sft2d2,
Sftpb, Sfxn5, Sgca, Sgcd, Sgce, Sgcg, Sgcz, Sgip1, Sgk2, Sgms1, Sgms2, Sgo1, Sgpl1, Sgpp1, Sgpp2, Sgsm1, Sgsm2, Sgsm3, Sgta, Sgtb, Sh2b3, Sh2d3c, Sh2d4a, Sh2d4b, Sh2d7,
Sh3bgr, Sh3bgrl2, Sh3bgrl3, Sh3bp1, Sh3bp2, Sh3bp4, Sh3bp5, Sh3d19, Sh3gl1, Sh3gl2, Sh3gl3, Sh3glb1, Sh3kbp1, Sh3pxd2a, Sh3pxd2b, Sh3rf1, Sh3rf2, Sh3rf3, Sh3tc1, Sh3tc2, Shank2, Shank3, Shb, Shc2, Shf,
Shfl, Shisa2, Shisa5, Shisa6, Shisal1, Shisal2a, Shisal2b, Shld1, Shoc2, Shox2, Shpk, Shprh, Shq1, Shroom2, Shroom3, Shtn1, Siae, Siah2, Siah3, Sidt1, Siglech, Siglecl2, Sik1, Sik3, Sike1,
Sil1, Sim2, Sin3a, Sinhcaf, Sipa1l1, Sipa1l2, Sipa1l3, Siral2, Sirpa, Sirpd, Sirt2, Sirt5, Sirt7, Siva1, Six1, Six2, Six5, Ska1, Ska2, Ska3, Skap1, Skap2, Skic2, Skic3, Skic8,
Skida1, Skil, Skint8, Skor1, Skor2, Skp2, Slain1, Slain2, Slc10a5, Slc10a7, Slc12a1, Slc12a2, Slc12a6, Slc12a7, Slc12a8, Slc13a1, Slc13a2, Slc13a4, Slc13a5, Slc14a1, Slc14a2, Slc15a2, Slc15a4, Slc16a1, Slc16a10,
Slc16a11, Slc16a13, Slc16a3, Slc16a5, Slc16a6, Slc16a7, Slc17a5, Slc17a6, Slc17a9, Slc18a1, Slc19a1, Slc1a2, Slc1a3, Slc1a5, Slc1a6, Slc1a7, Slc20a2, Slc22a14, Slc22a15, Slc22a2, Slc22a20, Slc22a22, Slc22a23, Slc22a28, Slc22a4,
Slc23a2, Slc23a3, Slc24a2, Slc24a3, Slc24a4, Slc24a5, Slc25a1, Slc25a10, Slc25a11, Slc25a13, Slc25a21, Slc25a22, Slc25a26, Slc25a27, Slc25a32, Slc25a34, Slc25a35, Slc25a36, Slc25a38, Slc25a39, Slc25a40, Slc25a41, Slc25a42, Slc25a48, Slc25a51,
Slc25a53, Slc26a2, Slc26a3, Slc26a5, Slc26a9, Slc27a3, Slc28a3, Slc29a1, Slc29a2, Slc29a4, Slc2a10, Slc2a12, Slc2a13, Slc2a5, Slc2a9, Slc30a10, Slc30a2, Slc30a7, Slc30a8, Slc31a2, Slc33a1, Slc35a1, Slc35a4, Slc35a5, Slc35b1,
Slc35b2, Slc35b3, Slc35b4, Slc35c1, Slc35d1, Slc35e1, Slc35f1, Slc35f3, Slc35f5, Slc35h1, Slc36a1, Slc37a1, Slc37a2, Slc37a3, Slc38a1, Slc38a10, Slc38a12, Slc38a2, Slc38a3, Slc38a4, Slc38a6, Slc38a7, Slc38a9, Slc39a10, Slc39a11,
Slc39a13, Slc39a14, Slc39a5, Slc39a8, Slc39a9, Slc3a2, Slc40a1, Slc41a1, Slc41a2, Slc43a1, Slc43a2, Slc43a3, Slc44a1, Slc44a2, Slc44a3, Slc45a4, Slc48a1, Slc49a3, Slc49a4, Slc4a1, Slc4a10, Slc4a1ap, Slc4a2, Slc4a4, Slc4a5,
Slc4a8, Slc52a2, Slc52a3, Slc5a12, Slc5a3, Slc5a6, Slc5a9, Slc60a1, Slc60a2b, Slc66a1, Slc66a2, Slc68a1, Slc6a1, Slc6a13, Slc6a17, Slc6a18, Slc6a19, Slc6a2, Slc6a3, Slc6a6, Slc6a7, Slc6a9, Slc72a1, Slc7a1, Slc7a11,
Slc7a15, Slc7a2, Slc7a4, Slc7a5, Slc7a8, Slc7a9, Slc8a1, Slc8a2, Slc8b1, Slc9a1, Slc9a2, Slc9a3, Slc9a7, Slc9a8, Slc9a9, Slc9b1, Slc9d1, Slco1a4, Slco1a6, Slco1a8, Slco2a1, Slco2b1, Slco3a1, Slco4a1, Slco5a1,
Slf1, Slf2, Slit1, Slit2, Slit3, Slitrk1, Slitrk5, Slmap, Slpi, Sltm, Slx4, Slx4ip, Slx9, Smad1, Smad3, Smad4, Smad5, Smad6, Smad7, Smagp, Smap1, Smap2, Smarca4, Smarcad1, Smarcal1,
Smarcc1, Smarcd2, Smarce1, Smc1b, Smc2, Smco4, Smcr8, Smdt1, Smg1, Smg5, Smg6, Smg7, Smg9, Smim1, Smim10l1, Smim11, Smim13, Smim14, Smim15, Smim18, Smim20, Smim22, Smim26, Smim31, Smim41,
Smim45, Smim7, Smn1, Smndc1, Smo, Smoc1, Smoc2, Smok2b, Smox, Smpd3, Smpd4, Smpx, Smr2, Smtn, Smtnl2, Smug1, Smurf1, Smyd1, Smyd2, Smyd3, Smyd4, Snai1, Snai2, Snai3, Snap25,
Snap29, Snap47, Snapc4, Snapin, Snca, Sncaip, Sncb, Snd1, Snip1, Snn, Snph, Snrnp200, Snrnp27, Snrnp35, Snrnp70, Snrpb2, Sntb1, Sntb2, Sntg1, Sntg2, Snx1, Snx10, Snx12, Snx15, Snx18,
Snx19, Snx20, Snx21, Snx24, Snx27, Snx29, Snx30, Snx32, Snx33, Snx4, Snx6, Snx7, Snx8, Soat1, Sobp, Socs2, Socs3, Socs4, Socs5, Socs6, Socs7, Sod1, Sod2, Sohlh1, Sorbs1,
Sorbs2, Sorcs1, Sorcs2, Sorcs3, Sorl1, Sort1, Sos2, Sostdc1, Sowahb, Sowahc, Sox11, Sox12, Sox4, Sox5, Sox6, Sox9, Sp1, Sp2, Sp3, Sp4, Spa17, Spaca7b, Spag4, Spag5, Spag7,
Spag9, Spam1, Spanxn4, Sparc, Spart, Spast, Spata13, Spata16, Spata17, Spata18, Spata19, Spata2, Spata20, Spata21, Spata3, Spata31e2, Spata31f3, Spata32, Spata33, Spata6, Spata6l, Spata7, Spata9, Spats2l, Spcs3,
Spdef, Specc1, Specc1l, Speg, Spesp1, Spg11, Spg21, Sphk1, Sphkap, Spib, Spin1, Spink1, Spink13, Spink14, Spink4, Spint2, Spire1, Spire2, Spmap2, Spmip2, Spmip6, Spns1, Spns2, Spns3, Spock1,
Spock3, Spon1, Spon2, Spop, Spp1, Sppl2c, Spred1, Spred2, Sprr3, Spry1, Spry4, Spryd3, Spryd7, Spsb1, Spsb4, Sptan1, Sptb, Sptbn1, Sptbn4, Sptlc2, Sptssa, Sptssb, Sqle, Sqor, Sqstm1,
Srcap, Srcin1, Srd5a1, Srd5a3, Srebf1, Srebf2, Srf, Srgap1, Srgap2, Srgap3, Srgn, Srl, Srm, Srp14, Srp9, Srpk2, Srprb, Srrm1, Srrm3, Srrm4, Srrt, Srsf1, Srsf2, Srsf3, Srsf4,
Srsf5, Srsf9, Srxn1, Ssbp2, Ssbp3, Ssbp4, Ssc4d, Ssc5d, Ssh2, Ssmem1, Sspo, Ssr1, Ssrp1, Sstr3, Sstr5, Ssx2ip, St14, St18, St3gal1, St3gal2, St3gal3, St3gal4, St3gal5, St3gal6, St6gal1,
St6gal2, St6galnac2, St6galnac3, St6galnac4, St6galnac5, St7, St7l, St8sia1, St8sia2, St8sia6, Stab1, Stac, Stac2, Stac3, Stag1, Stag2, Stag3, Stam, Stambpl1, Stard10, Stard13, Stard3, Stard3nl, Stard4, Stard7,
Stard9, Stat3, Stat5b, Stat6, Stbd1, Stc1, Stc2, Steap1, Steap3, Steap4, Stim1, Stim2, Sting1, Stip1, Stk10, Stk11, Stk16, Stk17b, Stk24, Stk25, Stk3, Stk31, Stk32a, Stk32b, Stk32c,
Stk33, Stk36, Stk38, Stk38l, Stk39, Stk40, Stmn2, Stmnd1, Stom, Ston2, Stox2, Stpg1, Stpg2, Stpg4, Stra6, Stra6l, Stradb, Strc, Strn, Strn3, Stum, Stx17, Stx18, Stx2, Stx4a,
Stx5a, Stx6, Stx7, Stx8, Stxbp1, Stxbp2, Stxbp4, Stxbp5, Stxbp5l, Stxbp6, Styx, Styxl1, Suclg2, Sucnr1, Suco, Suds3, Sufu, Sugct, Sugp2, Sugt1, Sulf1, Sult1c1, Sult1d1, Sult2a8, Sult2b1,
Sult4a1, Sult6b1, Sult6b2, Sumf1, Sumo3, Sun1, Sun2, Suox, Supt3, Supt5, Surf1, Surf2, Surf6, Susd1, Susd2, Susd4, Susd5, Susd6, Suz12, Sv2a, Sv2b, Sv2c, Sval1, Svep1, Svil,
Swt1, Sybu, Syce3, Sycp2l, Syde2, Syf2, Syk, Sympk, Syn2, Syn3, Sync, Syncrip, Syne2, Syne3, Syngap1, Syngr1, Syngr2, Synj1, Synj2, Synpo, Synpo2, Synpo2l, Synpr, Synrg, Sypl1,
Sypl2, Sys1, Syt1, Syt12, Syt13, Syt15, Syt16, Syt17, Syt2, Syt6, Syt7, Syt9, Sytl1, Sytl3, Syvn1, Szt2, Taar4, Tab1, Tab2, Tab3, Tac2, Tac4, Tacc1, Tacr1, Tada2a,
Tada3, Taf11, Taf15, Taf1a, Taf3, Taf4, Taf4b, Taf6l, Taf7l2, Taf9, Taf9b, Tafa1, Tafa2, Tafa5, Tagln, Taldo1, Tamalin, Tamm41, Tanc1, Tanc2, Tango2, Tango6, Tank, Taok1, Tap2,
Tapbp, Tapt1, Tarbp2, Tas1r1, Tas1r2, Tas2r119, Tas2r124, Tas2r139, Tasor, Tat, Tatdn1, Tatdn2, Tax1bp1, Tbata, Tbc1d1, Tbc1d12, Tbc1d13, Tbc1d14, Tbc1d16, Tbc1d19, Tbc1d2, Tbc1d20, Tbc1d21, Tbc1d22a, Tbc1d22b,
Tbc1d23, Tbc1d2b, Tbc1d30, Tbc1d31, Tbc1d4, Tbc1d5, Tbc1d7, Tbc1d8, Tbc1d9, Tbcc, Tbcd, Tbcel, Tbkbp1, Tbl1xr1, Tbl2, Tbpl1, Tbr1, Tbrg4, Tbx10, Tbx18, Tbx19, Tbx2, Tbx3, Tbx5, Tbxas1,
Tc2n, Tcaf1, Tcaim, Tcam1, Tcea1, Tcea2, Tceal7, Tceanc2, Tcerg1, Tcerg1l, Tcf12, Tcf15, Tcf20, Tcf24, Tcf3, Tcf4, Tcf7, Tcf7l2, Tcl1, Tcl1b2, Tcp1, Tcp11, Tcp11l1, Tcta, Tcte2,
Tdp1, Tdp2, Tdrd3, Tdrd6, Tdrd7, Tdrkh, Tead2, Tead3, Tec, Tecpr1, Tecpr2, Tecr, Tecrl, Tecta, Tectb, Tedc1, Teddm2, Tef, Telo2, Tenm1, Tenm2, Tenm3, Tenm4, Tent4a, Tent5a,
Tent5c, Tepsin, Terb1, Terf2, Tesc, Tesmin, Tespa1, Tet1, Tet3, Tex10, Tex14, Tex19.2, Tex2, Tex26, Tex264, Tex29, Tex35, Tex36, Tex44, Tex55, Tex9, Tfam, Tfap2b, Tfap2c, Tfap4,
Tfb1m, Tfb2m, Tfdp2, Tfe3, Tfeb, Tfec, Tff3, Tfip11, Tfpt, Tfrc, Tg, Tgfa, Tgfb1, Tgfb2, Tgfb3, Tgfbi, Tgfbr2, Tgfbr3, Tgfbrap1, Tgif1, Tgif2, Tgm2, Tgm3, Tgm6, Tgoln1,
Tgs1, Tgtp1, Tgtp2, Th, Thada, Thap1, Thap12, Thap2, Thap3, Thap7, Thbs1, Thbs2, Thbs3, Thbs4, Them5, Them7, Themis, Thnsl2, Thoc2, Thop1, Thpo, Thra, Thrap3, Thrb, Thsd4,
Thsd7a, Thsd7b, Thtpa, Thy1, Tial1, Tiam1, Tiam2, Ticrr, Tigar, Timm13, Timm21, Timm23, Timm50, Timm9, Timp2, Timp3, Tinag, Tinagl1, Tiparp, Tjp1, Tkt, Tlcd1, Tlcd2, Tlcd3a, Tlcd3b,
Tlcd4, Tle1, Tle2, Tle3, Tle4, Tle5, Tle6, Tlk1, Tlk2, Tll1, Tll2, Tln1, Tln2, Tlnrd1, Tm2d3, Tm4sf1, Tm6sf1, Tm7sf2, Tm7sf3, Tm9sf1, Tm9sf2, Tm9sf4, Tma16, Tma7, Tmbim1,
Tmbim4, Tmbim6, Tmc1, Tmc3, Tmc6, Tmcc1, Tmcc2, Tmcc3, Tmco4, Tmed3, Tmed9, Tmeff2, Tmem106b, Tmem106c, Tmem108, Tmem109, Tmem114, Tmem117, Tmem119, Tmem120b, Tmem121, Tmem121b, Tmem123, Tmem125, Tmem126b,
Tmem127, Tmem129, Tmem131, Tmem131l, Tmem132b, Tmem132c, Tmem132d, Tmem132e, Tmem135, Tmem143, Tmem144, Tmem150a, Tmem150c, Tmem154, Tmem156, Tmem158, Tmem164, Tmem165, Tmem167, Tmem167b, Tmem169, Tmem170, Tmem171, Tmem174, Tmem175,
Tmem177, Tmem178, Tmem178b, Tmem179b, Tmem18, Tmem182, Tmem183a, Tmem184a, Tmem184b, Tmem185a, Tmem185b, Tmem191, Tmem196, Tmem198, Tmem201, Tmem203, Tmem204, Tmem209, Tmem210, Tmem212, Tmem214, Tmem217, Tmem218, Tmem219, Tmem229a,
Tmem229b, Tmem231, Tmem232, Tmem234, Tmem237, Tmem240, Tmem242, Tmem243, Tmem26, Tmem266, Tmem267, Tmem270, Tmem271rt, Tmem273, Tmem33, Tmem38a, Tmem38b, Tmem39b, Tmem41a, Tmem41b, Tmem42, Tmem44, Tmem45b, Tmem50b, Tmem51,
Tmem53, Tmem54, Tmem59, Tmem60, Tmem62, Tmem63a, Tmem63b, Tmem63c, Tmem64, Tmem65, Tmem68, Tmem70, Tmem74b, Tmem80, Tmem82, Tmem87b, Tmem89, Tmem8b, Tmem9, Tmem91, Tmem94, Tmem98, Tmf1, Tmie, Tmod1,
Tmod2, Tmod4, Tmppe, Tmprss11g, Tmprss13, Tmprss15, Tmprss2, Tmprss5, Tmprss7, Tmtc1, Tmtc2, Tmtc4, Tmub1, Tmx2, Tmx3, Tnc, Tnfaip2, Tnfaip3, Tnfaip6, Tnfaip8, Tnfaip8l1, Tnfaip8l3, Tnfrsf13b, Tnfrsf14, Tnfrsf1a,
Tnfrsf1b, Tnfrsf21, Tnfrsf9, Tnfsf10, Tnfsf13, Tnfsf13b, Tnfsf14, Tnfsf9, Tnfsfm13, Tnik, Tnip1, Tnip2, Tnk1, Tnk2, Tnks, Tnks2, Tnnt2, Tnp1, Tnpo1, Tnr, Tnrc18, Tnrc6a, Tns1, Tns2, Tns3,
Tob1, Togaram2, Tollip, Tom1, Tom1l1, Tom1l2, Tomm20l, Tomm6, Tomm70a, Top1mt, Top3a, Top6bl, Toporsl, Tor1aip1, Tor1aip2, Tor1b, Tor3a, Tox, Tox2, Tox3, Tp63, Tpbg, Tpcn1, Tpcn2, Tpd52,
Tpd52l2, Tpgs2, Tph1, Tph2, Tpi1, Tpk1, Tpm1, Tpm2, Tpm3, Tpmt, Tpp2, Tppp, Tppp3, Tpr, Tpra1, Tprg1, Tprn, Tpsg1, Tpst2, Tpx2, Tra2b, Trabd, Trabd2b, Tradd, Traf1,
Traf2, Traf3, Traf3ip2, Traf3ip3, Traf4, Traf5, Traf6, Traf7, Trafd1, Traj22, Traj4, Traj40, Traj43, Traj52, Trak1, Trak2, Tram1, Tram2, Trank1, Trappc10, Trappc12, Trappc14, Trappc3, Trappc5, Trappc6b,
Trappc8, Trappc9, Trav19, Trbv16, Trbv31, Trdc, Trgc2, Trhde, Trhr2, Triap1, Trib1, Trib2, Trib3, Tril, Trim11, Trim14, Trim15, Trim16, Trim17, Trim2, Trim23, Trim25, Trim26, Trim29, Trim30c,
Trim31, Trim32, Trim35, Trim36, Trim37, Trim39, Trim44, Trim45, Trim46, Trim47, Trim52, Trim55, Trim62, Trim63, Trim65, Trim67, Trim7, Trim72, Trim8, Trim9, Trio, Triobp, Trip10, Trip12, Trip4,
Triqk, Trir, Trit1, Trmt1, Trmt10a, Trmt10c, Trmt1l, Trmt61a, Trmt9b, Trp53bp1, Trp53bp2, Trp53i11, Trp53inp1, Trp53inp2, Trp53rkb, Trp73, Trpc4, Trpc4ap, Trpc6, Trpc7, Trpm1, Trpm2, Trpm3, Trpm4, Trpm7,
Trpm8, Trps1, Trpt1, Trpv2, Trrap, Trub1, Try10, Tsc1, Tsc2, Tsc22d1, Tsc22d2, Tsc22d3, Tsc22d4, Tsen15, Tsen2, Tsen54, Tsfm, Tsga10ip, Tshr, Tshz1, Tshz2, Tshz3, Tsks, Tsku, Tslp,
Tsnaxip1, Tspan11, Tspan12, Tspan14, Tspan17, Tspan18, Tspan2, Tspan33, Tspan4, Tspan5, Tspan8, Tspan9, Tspoap1, Tspyl1, Tspyl4, Tspyl5, Tsr3, Tssk6, Tst, Tstd2, Ttc13, Ttc17, Ttc19, Ttc21a, Ttc21b,
Ttc22, Ttc23, Ttc23l, Ttc28, Ttc29, Ttc3, Ttc32, Ttc33, Ttc34, Ttc39a, Ttc39b, Ttc39c, Ttc39d, Ttc41, Ttc6, Ttc7, Ttc7b, Ttc8, Ttc9, Ttf1, Tti1, Ttll1, Ttll10, Ttll11, Ttll13,
Ttll5, Ttll7, Ttll9, Ttn, Ttpal, Ttyh1, Ttyh2, Tub, Tuba1a, Tuba4a, Tubb2b, Tubb3, Tubb4b, Tubb5, Tubb6, Tube1, Tubg1, Tubgcp2, Tubgcp3, Tulp2, Tulp4, Tusc1, Tusc3, Tut1, Tut7,
Tvp23b, Twsg1, Txk, Txlna, Txlnb, Txn2, Txndc16, Txndc5, Txndc9, Txnip, Txnl4a, Txnrd2, Txnrd3, Tyk2, Tyms, Tyro3, Tyrp1, Tysnd1, Tyw1, Tyw5, U2af1, U2af1l4, Uaca, Uap1, Uap1l1,
Uba2, Uba3, Uba52, Uba6, Uba7, Ubac1, Ubald1, Ubap2, Ubap2l, Ubash3b, Ubb, Ubc, Ube2a, Ube2b, Ube2d1, Ube2d2a, Ube2d3, Ube2e1, Ube2e2, Ube2e3, Ube2f, Ube2g1, Ube2g2, Ube2i, Ube2k,
Ube2l3, Ube2l6, Ube2m, Ube2n, Ube2q1, Ube2ql1, Ube2r2, Ube2v1, Ube2z, Ube3a, Ube3b, Ube3c, Ube3d, Ube4b, Ubiad1, Ubl3, Ubl4b, Ubl5, Ubn1, Ubn2, Ubox5, Ubr1, Ubr3, Ubr4, Ubtd1,
Ubxn1, Ubxn10, Ubxn11, Ubxn2a, Ubxn6, Uchl5, Uck1, Uck2, Uckl1, Ucma, Ucp2, Ucp3, Ufd1, Ufl1, Ufm1, Ugdh, Uggt1, Uggt2, Ugt1a10, Ugt1a5, Ugt1a6a, Ugt1a6b, Ugt2b34, Ugt8a, Uhrf1,
Ulbp3, Ulk4, Umad1, Umodl1, Unc119b, Unc13a, Unc13b, Unc13c, Unc13d, Unc5a, Unc5b, Unc5c, Unc5cl, Unc5d, Unc79, Unc93a2, Uncx, Ung, Uox, Upb1, Upf1, Upf2, Upf3a, Upf3b, Upk2,
Upp1, Upp2, Uqcc1, Uqcc5, Uqcrc1, Uqcrfs1, Uqcrh, Uqcrq, Urb1, Urgcp, Uroc1, Urod, Uros, Usb1, Usf1, Usf2, Usf3, Ush1g, Ush2a, Uso1, Usp12, Usp13, Usp15, Usp16, Usp18,
Usp2, Usp20, Usp21, Usp22, Usp24, Usp25, Usp28, Usp29, Usp3, Usp32, Usp33, Usp34, Usp35, Usp36, Usp37, Usp38, Usp39, Usp4, Usp40, Usp42, Usp43, Usp45, Usp46, Usp47, Usp48,
Usp5, Usp53, Usp54, Usp6nl, Ust, Utp11, Utp14a, Utp14b, Utp15, Utp18, Utp25, Utrn, Uvrag, Uxs1, Vac14, Vamp1, Vamp2, Vamp4, Vangl1, Vangl2, Vapa, Vars1, Vars2, Vash1, Vash2,
Vat1, Vat1l, Vav1, Vav2, Vav3, Vax1, Vax2, Vcam1, Vcf1, Vcl, Vcp, Vcpkmt, Vdac1, Vdac2, Vegfa, Veph1, Vezt, Vgll3, Vgll4, Vhl, Vil1, Vipr1, Vit, Vkorc1, Vldlr,
Vma12, Vma21, Vmn1r205, Vmn1r21, Vmn1r23, Vmn1r24, Vmn1r4, Vmn1r68, Vmn2r101, Vmn2r2, Vmn2r27, Vmn2r53, Vmn2r59, Vmn2r89, Vmp1, Vps13b, Vps13c, Vps13d, Vps16, Vps25, Vps26c, Vps28, Vps29, Vps35l, Vps37b,
Vps37c, Vps37d, Vps39, Vps41, Vps50, Vps51, Vps52, Vps53, Vps54, Vps8, Vrk1, Vrk2, Vrk3, Vsig10, Vsir, Vstm2a, Vstm2b, Vstm2l, Vstm4, Vta1, Vti1a, Vti1b, Vwa1, Vwa2, Vwa3b,
Vwa5a, Vwa8, Vwc2, Vwc2l, Vwde, Vwf, Vxn, Wac, Wapl, Wars1, Wasf1, Wasf2, Wasf3, Washc1, Washc5, Wasl, Wbp1, Wbp11, Wbp4, Wdfy3, Wdfy4, Wdhd1, Wdpcp, Wdr11, Wdr12,
Wdr18, Wdr20, Wdr25, Wdr26, Wdr27, Wdr3, Wdr31, Wdr35, Wdr37, Wdr41, Wdr43, Wdr45b, Wdr47, Wdr7, Wdr70, Wdr72, Wdr73, Wdr77, Wdr86, Wdr91, Wdr95, Wdsub1, Wdtc1, Wfikkn1, Wfikkn2,
Wfs1, Whrn, Wif1, Wipf1, Wipf3, Wipi1, Wiz, Wnk1, Wnk2, Wnk4, Wnt10a, Wnt11, Wnt2b, Wnt3a, Wnt4, Wnt5a, Wnt5b, Wnt7a, Wnt7b, Wnt8a, Wnt9a, Wrnip1, Wsb1, Wscd1, Wscd2,
Wtap, Wtip, Wwc1, Wwc2, Wwox, Wwp1, Wwp2, Wwtr1, Xbp1, Xdh, Xiap, Xkr4, Xkr6, Xkr7, Xkr9, Xndc1, Xntrpc, Xpnpep1, Xpo1, Xpo4, Xpo5, Xpo6, Xpo7, Xpr1, Xrcc2,
Xrcc3, Xrcc4, Xrcc5, Xrcc6, Xrn1, Xrra1, Xtbd1, Xxylt1, Xylt1, Yap1, Yars1, Yars2, Ybx1, Ybx2, Ydjc, Yeats4, Yes1, Yif1b, Yipf1, Yipf3, Yipf5, Yjefn3, Yju2, Ykt6, Yme1l1,
Yod1, Ypel2, Ypel3, Ypel5, Yrdc, Ythdc1, Ythdc2, Ythdf2, Ywhab, Ywhae, Ywhag, Ywhah, Ywhaz, Yy1, Yy2, Zbbx, Zbed3, Zbed4, Zbp1, Zbtb1, Zbtb10, Zbtb11, Zbtb12, Zbtb16, Zbtb17,
Zbtb18, Zbtb20, Zbtb24, Zbtb25, Zbtb26, Zbtb34, Zbtb35, Zbtb37, Zbtb40, Zbtb45, Zbtb46, Zbtb47, Zbtb49, Zbtb5, Zbtb6, Zbtb7a, Zbtb7b, Zbtb7c, Zbtb8os, Zc2hc1a, Zc2hc1b, Zc3h10, Zc3h11d, Zc3h12a, Zc3h12c,
Zc3h12d, Zc3h14, Zc3h15, Zc3h18, Zc3h3, Zc3h4, Zc3h7a, Zc3h7b, Zc3h8, Zc3hav1l, Zc3hc1, Zcchc17, Zcchc18, Zcchc2, Zcchc24, Zcchc4, Zcchc9, Zcrb1, Zdhhc1, Zdhhc13, Zdhhc14, Zdhhc17, Zdhhc18, Zdhhc19, Zdhhc2,
Zdhhc20, Zdhhc21, Zdhhc22, Zdhhc24, Zdhhc25, Zdhhc3, Zdhhc4, Zdhhc5, Zdhhc7, Zdhhc9, Zeb1, Zeb2, Zfand2a, Zfand2b, Zfand3, Zfand5, Zfat, Zfhx2, Zfhx3, Zfhx4, Zfp106, Zfp110, Zfp111, Zfp112, Zfp119a,
Zfp12, Zfp141, Zfp142, Zfp146, Zfp185, Zfp2, Zfp202, Zfp212, Zfp217, Zfp219, Zfp236, Zfp260, Zfp263, Zfp276, Zfp277, Zfp280b, Zfp280d, Zfp316, Zfp318, Zfp319, Zfp329, Zfp341, Zfp346, Zfp352, Zfp354b,
Zfp362, Zfp367, Zfp36l1, Zfp36l2, Zfp382, Zfp384, Zfp385b, Zfp385c, Zfp386, Zfp397, Zfp398, Zfp40, Zfp407, Zfp41, Zfp423, Zfp426, Zfp428, Zfp438, Zfp444, Zfp445, Zfp451, Zfp462, Zfp467, Zfp473, Zfp474,
Zfp51, Zfp511, Zfp512, Zfp512b, Zfp513, Zfp516, Zfp518a, Zfp518b, Zfp52, Zfp521, Zfp536, Zfp553, Zfp568, Zfp574, Zfp575, Zfp592, Zfp593os, Zfp597, Zfp599, Zfp605, Zfp607b, Zfp608, Zfp609, Zfp612, Zfp618,
Zfp62, Zfp622, Zfp638, Zfp639, Zfp644, Zfp646, Zfp647, Zfp648, Zfp65, Zfp653, Zfp664, Zfp667, Zfp668, Zfp68, Zfp683, Zfp687, Zfp69, Zfp691, Zfp692, Zfp696, Zfp697, Zfp703, Zfp704, Zfp710, Zfp711,
Zfp715, Zfp740, Zfp746, Zfp750, Zfp759, Zfp760, Zfp763, Zfp768, Zfp771, Zfp777, Zfp784, Zfp786, Zfp787, Zfp791, Zfp800, Zfp804a, Zfp81, Zfp827, Zfp846, Zfp850, Zfp865, Zfp866, Zfp868, Zfp870, Zfp872,
Zfp9, Zfp938, Zfp943, Zfp945, Zfp957, Zfp972, Zfp983, Zfp998, Zfpm1, Zfpm2, Zfr, Zfx, Zfyve1, Zfyve26, Zfyve27, Zfyve28, Zgpat, Zhx1, Zhx2, Zhx3, Zic4, Zic5, Zim1, Zkscan1, Zkscan17,
Zkscan3, Zkscan6, Zmat3, Zmat4, Zmat5, Zmiz1, Zmiz2, Zmym1, Zmym2, Zmym3, Zmym4, Zmynd12, Zmynd8, Znfx1, Zng1, Znhit1, Znrd2, Znrf1, Znrf2, Znrf3, Znrf4, Zpld1, Zranb1, Zranb2, Zranb3,
Zscan10, Zscan18, Zscan25, Zswim2, Zswim6, Zswim7, Zw10, Zwilch, Zyg11a, Zyx, Zzef1
